# delamination (GO:0060232)

Organism: Homo sapiens
Source: miEAA, GO Annotations indirect mature

microRNAs (22):
hsa-miR-1827, hsa-miR-34b-3p, hsa-miR-3123, hsa-miR-575, hsa-miR-6500-3p, hsa-miR-3614-5p, hsa-miR-4649-3p, hsa-miR-5690, hsa-miR-6771-5p, hsa-miR-6863, hsa-miR-4676-5p, hsa-miR-7977, hsa-miR-7160-5p, hsa-miR-6746-5p, hsa-miR-3929, hsa-miR-31-5p, hsa-miR-665, hsa-miR-485-5p, hsa-miR-4478, hsa-miR-6884-5p, hsa-miR-4662a-5p, hsa-miR-6858-3p
